RO-229735
Homo sapiens, DGIdb

Targets (4):
- GABRA1 (gamma-aminobutyric acid type A receptor subunit alpha1): DTC
- GABRB1 (gamma-aminobutyric acid type A receptor subunit beta1): DTC
- GABRB2 (gamma-aminobutyric acid type A receptor subunit beta2): DTC
- GABRG2 (gamma-aminobutyric acid type A receptor subunit gamma2): DTC
